Organism: Homo sapiens
Source: Harmonizome dataset TargetScan Predicted Nonconserved microRNA Targets
Set type: microRNA
Association: target gene-microRNA associations predicted using nonconserved miRNA seed sequences
Measurement: association by computational motif search

Genes (379):
GUCA1C, KDM7A, MED8, CROT, NFX1, ARL4D, TRIM6, GSTM3, CYB5D2, LRRC66, LARP1B, NSMCE3, SZT2, SLC16A10, TMEM86A, MYO15A, FAM50B, MICA, MIB1, PLA2G3, ZNF776, ZNF77, DCAF6, C6orf15, HOXD8,
PHF12, CXCL1, MFAP5, SETD9, COG5, PIK3CA, TCAIM, ANKRD55, RFX3, PNN, USB1, MTCP1, JAK1, SLC45A2, AIFM1, APOBEC4, MLH1, ST7L, MACIR, PDE4D, HFE, UQCC6, DYRK2, TPD52L3, TET2,
GPCPD1, CYBB, ANKRD29, SHC4, KRTAP1-3, VPS35, ZKSCAN1, EPS8, ZNF664-RFLNA, CT55, ADAMTSL5, THAP5, TMEM62, HABP4, MRPL42, FYB2, BCLAF1, RBM44, PPM1L, CRHBP, BCL2L15, OXR1, MAGEH1, GPR65, RFLNA,
LINC02874, KIR2DS5, SLC2A2, MASP1, CLEC2B, SLC15A2, KIF5B, ACADVL, MANEA, TIMM17A, SMNDC1, PKHD1, KIR2DS4, GMCL1, MED17, ZNF629, SEMA3C, CCP110, ALDOB, TRDN, KLHL24, LGI2, ERCC4, ADAT2, C2CD4A,
WDR5B, KIR2DS2, SERF1A, BHMT, ZNF250, RNASE4, ZNF568, SERF1B, GRM5, CTSS, LAMP5, PTPMT1, DRAM1, SEC23A, MBLAC2, GLCE, MARCHF11, ASB13, CAMK2N1, KHK, OLFM3, RNH1, CABLES1, GUCY1A1, HOXA11,
ZFP1, PTPRO, H2AZ2, POLE3, EPHA5, SCARA5, LRRC10, PLAC8, RCOR3, LMOD3, ZC3H11A, ABCA10, AGGF1, NHLRC2, GDAP2, UQCC3, ATP11AUN, FAHD1, RPGR, SLC35D3, FAM13B, CNRIP1, VSIG10L, CEP55, KIR3DS1,
ENTPD5, ZNF474, ATP6V1C2, SYT13, SAP18, TRIM9, LINC02914, GALNT15, GOLGA7, SLC5A3, ZIM3, MSL1, CYP4V2, ABCG2, CATSPER2, ZSCAN5B, SDHAF3, ATP6V1B2, GTPBP4, CYB5R4, CILP, ERBB3, OR51E1, RBBP9, GNPDA2,
RBM34, GPR34, DCUN1D4, FAM13C, AUNIP, RBM46, TBC1D8B, CD36, LAMP3, NEUROD6, ZNF532, ARHGAP20, PRAF2, CLLU1, PDCD2, MYO19, GALNT3, ESS2, TMEM154, KIR2DL2, SOX1, MXD3, XPNPEP3, SAC3D1, SUSD1,
STXBP1, KIR2DL1, UFL1, NLRP3, NOL8, RELA, BCL10, PDE8A, SPIDR, TEX56P, CARF, JMY, AGTR2, GNGT2, VPS53, C19orf44, IDI2, FMR1, ITSN2, CYTH3, DCAF5, MCM10, SOCS5, IGHMBP2, HECTD2,
RPS6KA5, FMN1, WHAMM, NR4A3, ZNF239, SAMD12, BCAP29, ADGRE2, IHO1, ALDH1L2, PNPLA3, GPR82, VWA5A, MAGI1, HNF4G, NRCAM, PRPF38A, SPACA4, KCNK15, CLEC4D, SLC35F5, PTK2, ACVR1C, ABRA, FAM110C,
BRWD1, FAM3C, RGS9BP, PGRMC1, CACUL1, ACSBG2, CASP14, CA12, CLSTN1, ZNF799, C18orf32, GLO1, SRRT, MRPL24, AKAP19, STBD1, PLPPR5, MYO10, USP9X, TXNDC8, TCHHL1, UBR3, ZNF229, C16orf89, FNDC7,
SH2D7, TGM2, AGPS, TRMT9B, FGL2, ANKRD45, PAF1, GABPB1, H2AJ, PPP3R2, EZH1, SFTPA1, GK5, SKA2, PRRG4, TMEM202, SLC11A1, ARID4B, SCIMP, SEMA4D, PNLIPRP3, PGBD5, ABHD15, DDIAS, MYSM1,
CEP164, ZNF711, FEZ2, ZNF737, KMT5B, SUZ12, PBK, AMOTL1, C9orf72, DPF3, CPNE1, COL4A2, MYL12B, RNASEL, DCUN1D5, ZNF236, DMP1, RSAD2, MTURN, SERPINA10, PRDM10, NSD2, EGFR, ERLIN1, MARK1,
PANX1, RABGAP1, SFT2D1, TSEN2, ZNF443, DDA1, ZKSCAN8, KLHL2, UGT2B10, CPA3, KAZN, RPL17-C18orf32, MPZL2, MARCHF5, PCDHAC1, FBXO40, ZNF25, GRIA1, DCLK1, DCTN4, REPIN1, AOPEP, MIR646HG, PCDHAC2, DPY19L3,
GHITM, FERRY3, PON2, RNF169, VEPH1, LPCAT2, BTN3A1, PCDHA1, ALCAM, PCDHA6, PCDHA7, PCDHA4, PCDHA8, PCDHA9, CARINH, APCS, PCDHA3, SH3TC2, PCDHA13, BBIP1, PCDHA5, DYNC1LI2, PLAC1, KBTBD8, PCDHA2,
PCDHA10, PCDHA11, PCDHA12, IRF5

Gene list: hsa-miR-302c
Link: http://www.targetscan.org/cgi-bin/targetscan/vert_70/targetscan.cgi?mirg=hsa-miR-302c
